# STK38 (serine/threonine kinase 38)

Organism: Homo sapiens
Source: KEA3, Cheng.KSIN library
Content: kinase-substrate interactions compiled by Cheng and colleagues

Substrates (12):
RAD23B, HLCS, PPP1R13L, MAPK7, NFATC4, CTTN, EIF4A3, KLHL25, MTA1, MDM2, MED28, CDCA5
